negative regulation of striated muscle cell apoptotic process
Rattus norvegicus, Gene Ontology annotations

Any process that decreases the rate or extent of striated muscle cell apoptotic process, a form of programmed cell death induced by external or internal signals that trigger the activity of proteolytic caspases whose actions dismantle a striated muscle cell and result in its death.

Identifier: GO:0010664
Synonyms: down regulation of striated muscle cell apoptosis; down-regulation of striated muscle cell apoptosis; downregulation of striated muscle cell apoptosis
Parent terms: is a negative regulation of muscle cell apoptotic process; is a regulation of striated muscle cell apoptotic process
Regulates: negatively regulates striated muscle cell apoptotic process
Child terms with annotated genes: negative regulation of cardiac muscle cell apoptotic process (59)
Aspect: biological process
Evidence codes: IEA electronic annotation; IMP mutant phenotype; ISO sequence orthology

Genes annotated directly (4):
- Bag3 (BAG cochaperone 3): acts upstream of or within, ISO | involved in, IEA; ISO
- Nol3 (nucleolar protein 3): involved in, ISO
- Hsp90aa1 (heat shock protein 90 alpha family class A member 1): involved in, IMP PMID:27076094
- Hmgcr (3-hydroxy-3-methylglutaryl-CoA reductase): involved in, IMP PMID:19505369

Further genes annotated to more specific terms (58):
Acot1 Adrb2 Ambra1 Atg7 Atp5if1 Bcl2 Cflar Gata4 Gch1 Ghrh Gpr35 H19 Hand2 Hey2 Hsf1 Hspa8 Hspb6 Ilk Jak2 Mdk Mfn2 Mir1 Mir106b Mir133a1 Mir145
Mir199a2 Mir19b1 Mir19b2 Mir20a Mir21 Mir210 Mir214 Mir222 Mir223 Mir30e Mir494 Mir499a Mrtfa Myocd Nfe2l2 Nkx2-5 Notch1 Npm1 Nrg1 Nupr1 Pax8 Pcmt1 Pdpk1 Ppp1r10 Qki
Rapgef3 Rgl2 Sfrp2 Sirt1 Sirt4 Sirt5 Slc25a4 Trip10
